# P-type transmembrane transporter activity (GO:0140358)

Organism: Homo sapiens
Source: miEAA, GO Annotations indirect mature

microRNAs (40):
- hsa-miR-103a-3p
- hsa-miR-107
- hsa-miR-122-5p
- hsa-miR-1276
- hsa-miR-1301-3p
- hsa-miR-133a-3p
- hsa-miR-133b
- hsa-miR-142-5p
- hsa-miR-146a-5p
- hsa-miR-146b-5p
- hsa-miR-150-5p
- hsa-miR-15a-5p
- hsa-miR-15b-5p
- hsa-miR-16-5p
- hsa-miR-182-5p
- hsa-miR-195-5p
- hsa-miR-3163
- hsa-miR-340-5p
- hsa-miR-34a-3p
- hsa-miR-3617-3p
- hsa-miR-4282
- hsa-miR-4311
- hsa-miR-455-5p
- hsa-miR-4666a-3p
- hsa-miR-5002-5p
- hsa-miR-5009-3p
- hsa-miR-5047
- hsa-miR-545-3p
- hsa-miR-548c-3p
- hsa-miR-551b-5p
- hsa-miR-5586-3p
- hsa-miR-5590-3p
- hsa-miR-5692a
- hsa-miR-583
- hsa-miR-589-5p
- hsa-miR-590-3p
- hsa-miR-6516-5p
- hsa-miR-7153-5p
- hsa-miR-7156-3p
- hsa-miR-98-5p
